Organism: Homo sapiens
Source: miEAA, GO Annotations indirect mature

microRNAs (43):
- hsa-let-7b-5p
- hsa-miR-100-5p
- hsa-miR-101-5p
- hsa-miR-105-5p
- hsa-miR-106b-5p
- hsa-miR-10a-5p
- hsa-miR-10b-5p
- hsa-miR-122-5p
- hsa-miR-1250-3p
- hsa-miR-1296-5p
- hsa-miR-143-3p
- hsa-miR-146a-5p
- hsa-miR-154-5p
- hsa-miR-155-5p
- hsa-miR-16-5p
- hsa-miR-192-5p
- hsa-miR-193b-3p
- hsa-miR-19a-3p
- hsa-miR-19b-3p
- hsa-miR-203a-3p
- hsa-miR-215-5p
- hsa-miR-223-3p
- hsa-miR-2277-3p
- hsa-miR-23a-5p
- hsa-miR-23b-3p
- hsa-miR-30a-5p
- hsa-miR-320a-3p
- hsa-miR-320b
- hsa-miR-320c
- hsa-miR-335-5p
- hsa-miR-34a-5p
- hsa-miR-4706
- hsa-miR-4749-5p
- hsa-miR-4781-5p
- hsa-miR-615-3p
- hsa-miR-6507-5p
- hsa-miR-6777-5p
- hsa-miR-6825-5p
- hsa-miR-6889-5p
- hsa-miR-7106-5p
- hsa-miR-766-5p
- hsa-miR-93-5p
- hsa-miR-99b-5p

microRNA set: peptidoglycan binding (GO:0042834)
